Relations of Homo sapiens MYLK4 in curated interaction databases, through Pathway Commons

MYLK4 interacts with ACLY (IntAct/BioGRID) [PMID 32707033]; AHSG (IntAct/BioGRID) [PMID 32707033]; ALDH18A1 (IntAct/BioGRID) [PMID 32707033]; AP3D1 (IntAct/BioGRID) [PMID 32707033]; APMAP (IntAct/BioGRID) [PMID 32707033]; ARHGDIA (IntAct/BioGRID) [PMID 32707033]; ATP1A1 (IntAct/BioGRID) [PMID 32707033]; BASP1 (IntAct/BioGRID) [PMID 32707033]; BLVRA (BioGRID) [PMID 33961781]; CALR (IntAct/BioGRID) [PMID 32707033]; CANX (IntAct/BioGRID) [PMID 32707033]; CAP1 (IntAct/BioGRID) [PMID 32707033]; CDC37 (IntAct/BioGRID) [PMID 25036637, 26186194]; CLCC1 (IntAct/BioGRID) [PMID 32707033]; CNPY2 (IntAct/BioGRID) [PMID 32707033]; COPS5 (IntAct/BioGRID) [PMID 21145461]; CPSF6 (IntAct/BioGRID) [PMID 32707033]; CTBP2 (BioGRID) [PMID 33961781]; EIF5A (IntAct/BioGRID) [PMID 32707033]; ESD (IntAct/BioGRID) [PMID 32707033]; EZR (IntAct/BioGRID) [PMID 32707033]; FKBP3 (IntAct/BioGRID) [PMID 32707033]; FKBP4 (IntAct/BioGRID) [PMID 32707033]; GANAB (IntAct/BioGRID) [PMID 32707033]; GPI (IntAct/BioGRID) [PMID 32707033].
MYLK4 interacts with HARS2 (BioGRID) [PMID 33961781]; HDGF (IntAct/BioGRID) [PMID 32707033]; HMGB1 (IntAct/BioGRID) [PMID 32707033]; HMGB2 (IntAct/BioGRID) [PMID 32707033]; HSP90AA1 (IntAct/BioGRID) [PMID 22939624, 26186194, 28514442, 32707033, 33961781]; HSP90AA5P (IntAct/BioGRID) [PMID 26186194, 28514442, 33961781]; HSP90AB1 (IntAct/BioGRID) [PMID 22939624, 26186194, 28514442, 32707033, 33961781]; HSP90AB3P (IntAct/BioGRID) [PMID 26186194, 28514442, 33961781]; HSP90AB4P (IntAct/BioGRID) [PMID 26186194, 28514442, 33961781]; HSP90B1 (IntAct/BioGRID) [PMID 32707033]; KHSRP (IntAct/BioGRID) [PMID 32707033]; KIF5B (IntAct/BioGRID) [PMID 32707033]; LDHB (IntAct/BioGRID) [PMID 32707033]; LETM1 (BioGRID) [PMID 33961781]; LUC7L2 (IntAct/BioGRID) [PMID 32707033]; MARCKS (IntAct/BioGRID) [PMID 32707033]; MARCKSL1 (IntAct/BioGRID) [PMID 32707033]; MAT2A (IntAct/BioGRID) [PMID 32707033]; MCM4 (IntAct/BioGRID) [PMID 32707033]; MCM7 (IntAct/BioGRID) [PMID 32707033]; MDH1 (IntAct/BioGRID) [PMID 32707033]; MDH2 (IntAct/BioGRID) [PMID 32707033]; MSN (IntAct/BioGRID) [PMID 32707033]; MTHFD1 (IntAct/BioGRID) [PMID 32707033]; NASP (IntAct/BioGRID) [PMID 32707033].
MYLK4 interacts with NDRG1 (IntAct/BioGRID) [PMID 32707033]; OGDH (IntAct/BioGRID) [PMID 30021884]; PA2G4 (IntAct/BioGRID) [PMID 32707033]; PAICS (IntAct/BioGRID) [PMID 32707033]; PARK7 (IntAct/BioGRID) [PMID 32707033]; PCNA (IntAct/BioGRID) [PMID 32707033]; PDIA3 (IntAct/BioGRID) [PMID 32707033]; PDIA4 (IntAct/BioGRID) [PMID 32707033]; PDIA6 (IntAct/BioGRID) [PMID 32707033]; PEBP1 (IntAct/BioGRID) [PMID 32707033]; PGD (IntAct/BioGRID) [PMID 32707033]; PGK1 (IntAct/BioGRID) [PMID 32707033]; PPIB (IntAct/BioGRID) [PMID 32707033]; PRDX6 (IntAct/BioGRID) [PMID 32707033]; PRKCSH (IntAct/BioGRID) [PMID 32707033]; PTGES3 (IntAct/BioGRID) [PMID 32707033]; RAB21 (BioGRID) [PMID 33961781]; RACK1 (IntAct/BioGRID) [PMID 32707033]; RAD23B (IntAct/BioGRID) [PMID 32707033]; RAP1B (BioGRID) [PMID 33961781]; RCC2 (IntAct/BioGRID) [PMID 32707033]; RDX (IntAct/BioGRID) [PMID 32707033]; SHMT2 (IntAct/BioGRID) [PMID 32707033]; SOD1 (IntAct/BioGRID) [PMID 32707033]; ST13 (IntAct/BioGRID) [PMID 32707033].
MYLK4 interacts with SUB1 (IntAct/BioGRID) [PMID 32707033]; SUPT20H (BioGRID) [PMID 26186194, 33961781]; TARS1 (IntAct/BioGRID) [PMID 32707033]; TBCB (IntAct/BioGRID) [PMID 32707033]; TKFC (BioGRID) [PMID 33961781]; TKT (IntAct/BioGRID) [PMID 32707033]; TMPO (IntAct/BioGRID) [PMID 32707033]; TRAP1 (IntAct/BioGRID) [PMID 32707033]; TUFM (IntAct/BioGRID) [PMID 32707033]; TXNDC5 (IntAct/BioGRID) [PMID 32707033]; UBA1 (IntAct/BioGRID) [PMID 32707033]; UBLCP1 (BioGRID) [PMID 33961781]; VDAC1 (IntAct/BioGRID) [PMID 32707033]; ZMPSTE24 (BioGRID) [PMID 33961781].